# transcribed

Organism: Homo sapiens
Source: Harmonizome dataset GeneRIF Biological Term Annotations
Set type: biological term
Association: gene-biological term associations from literature-supported statements describing functions of genes
Measurement: association by literature curation

Genes (107):
- ABCA17P (ATP binding cassette subfamily A member 17, pseudogene)
- ABCC6P1 (ATP binding cassette subfamily C member 6 pseudogene 1)
- AFG3L1P (AFG3 like matrix AAA peptidase subunit 1, pseudogene)
- AICDA (activation induced cytidine deaminase)
- ATXN3 (ataxin 3)
- B3GLCT (beta 3-glucosyltransferase)
- B3GNT8 (UDP-GlcNAc:betaGal beta-1,3-N-acetylglucosaminyltransferase 8)
- BRCA1 (BRCA1 DNA repair associated)
- BRD2 (bromodomain containing 2)
- BRD3 (bromodomain containing 3)
- BYSL (bystin like)
- CCAT1 (colon cancer associated transcript 1)
- CCHCR1 (coiled-coil alpha-helical rod protein 1)
- CCL5 (C-C motif chemokine ligand 5)
- CILK1 (ciliogenesis associated kinase 1)
- CMTR2 (cap methyltransferase 2)
- CXCL8 (C-X-C motif chemokine ligand 8)
- CYP1A1 (cytochrome P450 family 1 subfamily A member 1)
- DHRS4 (dehydrogenase/reductase 4)
- DIO3OS (DIO3 opposite strand upstream RNA)
- DLST (dihydrolipoamide S-succinyltransferase)
- DMD (dystrophin)
- DOT1L (DOT1 like histone lysine methyltransferase)
- DUSP1 (dual specificity phosphatase 1)
- EGLN1 (egl-9 family hypoxia inducible factor 1)
- ENO1 (enolase 1)
- ESR1 (estrogen receptor 1)
- ESR2 (estrogen receptor 2)
- EXO1 (exonuclease 1)
- FABP1 (fatty acid binding protein 1)
- FBXO9 (F-box protein 9)
- FCGR3B (Fc gamma receptor IIIb)
- FGG (fibrinogen gamma chain)
- FMR1 (fragile X messenger ribonucleoprotein 1)
- FNDC3B (fibronectin type III domain containing 3B)
- FOXP3 (forkhead box P3)
- GH1 (growth hormone 1)
- GSTO1 (glutathione S-transferase omega 1)
- H2AX (H2A.X variant histone)
- H3-5 (H3.5 histone)
- HBB (hemoglobin subunit beta)
- HBM (hemoglobin subunit mu)
- HDAC2 (histone deacetylase 2)
- HLA-G (major histocompatibility complex, class I, G)
- HMGA2 (high mobility group AT-hook 2)
- HNRNPA1 (heterogeneous nuclear ribonucleoprotein A1)
- IGF2 (insulin like growth factor 2)
- IL33R (interleukin 33 receptor)
- INS (insulin)
- KCNK3 (potassium two pore domain channel subfamily K member 3)
- KDM2B (lysine demethylase 2B)
- KDM5A (lysine demethylase 5A)
- KLF1 (KLF transcription factor 1)
- KLKP1 (kallikrein pseudogene 1)
- LMO2 (LIM domain only 2)
- MCM3AP (minichromosome maintenance complex component 3 associated protein)
- MEST (mesoderm specific transcript)
- MICA (MHC class I polypeptide-related sequence A)
- MICB (MHC class I polypeptide-related sequence B)
- MID1 (midline 1)
- MIR143 (microRNA 143)
- MIR15A (microRNA 15a)
- MIR16-1 (microRNA 16-1)
- MIR28 (microRNA 28)
- MKI67 (marker of proliferation Ki-67)
- MORF4L1 (mortality factor 4 like 1)
- MYB (MYB proto-oncogene, transcription factor)
- MYC (MYC proto-oncogene, bHLH transcription factor)
- MYO15B (myosin XVB)
- NAT1 (N-acetyltransferase 1)
- NFKB1 (nuclear factor kappa B subunit 1)
- NOS2 (nitric oxide synthase 2)
- NOS3 (nitric oxide synthase 3)
- NSD1 (nuclear receptor binding SET domain protein 1)
- NUP98 (nucleoporin 98 and 96 precursor)
- PDPN (podoplanin)
- PHB1 (prohibitin 1)
- POLRMT (RNA polymerase mitochondrial)
- POU2F1 (POU class 2 homeobox 1)
- PRG2 (proteoglycan 2, pro eosinophil major basic protein)
- PRG4 (proteoglycan 4)
- PTGS1 (prostaglandin-endoperoxide synthase 1)
- PTGS2 (prostaglandin-endoperoxide synthase 2)
- PYHIN1 (pyrin and HIN domain family member 1)
- RMRP (RNA component of mitochondrial RNA processing endoribonuclease)
- RNF20 (ring finger protein 20)
- RUNX1 (RUNX family transcription factor 1)
- RUNX1T1 (RUNX1 partner transcriptional co-repressor 1)
- RXRA (retinoid X receptor alpha)
- SCARNA2 (small Cajal body-specific RNA 2)
- SETD7 (SET domain containing 7, histone lysine methyltransferase)
- SLC6A3 (solute carrier family 6 member 3)
- SP1 (Sp1 transcription factor)
- SP3 (Sp3 transcription factor)
- SRD5A1 (steroid 5 alpha-reductase 1)
- SRSF2 (serine and arginine rich splicing factor 2)
- STARD10 (StAR related lipid transfer domain containing 10)
- SUPV3L1 (Suv3 like RNA helicase)
- SYNPO2 (synaptopodin 2)
- TAF1 (TATA-box binding protein associated factor 1)
- TFRC (transferrin receptor)
- THA1P (threonine aldolase 1, pseudogene)
- TLE3 (TLE family member 3, transcriptional corepressor)
- TNF (tumor necrosis factor)
- TPO (thyroid peroxidase)
- VEGFA (vascular endothelial growth factor A)
- ZEB2 (zinc finger E-box binding homeobox 2)
